Cell type: root cap, root (part 1 of 2)
Species: Oryza sativa
Database: Plant Cell Marker DataBase
Plant Ontology: PO:0020123
Tissue: root

Markers, bulk rna-seq evidence (539):
- ARD (acireductone dioxygenase I)
- B1070A12.24-1
- CDT3
- GST
- LOC107276327
- LOC107276358 (ETHYLENE INSENSITIVE 3-like 1 protein)
- LOC107277650
- LOC107278152
- LOC107278298
- LOC107278461
- LOC107278728 (rust resistance kinase Lr10)
- LOC107280744
- LOC107281333
- LOC112936067
- LOC112936094 (12-oxophytodienoate reductase 1)
- LOC112937850 (protein IDA-LIKE 2)
- LOC112938267
- LOC136354940
- LOC136357476
- LOC4323896 (ABC transporter B family member 11)
- LOC4324013
- LOC4324015
- LOC4324016
- LOC4324092 (disease resistance protein RGA5-like)
- LOC4324116
- LOC4324117
- LOC4324194
- LOC4324249
- LOC4324374
- LOC4324508 (carboxylesterase 15)
- LOC4324540
- LOC4324580
- LOC4324643
- LOC4324730
- LOC4324774
- LOC4324787
- LOC4324797
- LOC4324810
- LOC4324827
- LOC4324857
- LOC4324859
- LOC4324902
- LOC4324906
- LOC4324956
- LOC4324968
- LOC4325035
- LOC4325036
- LOC4325090
- LOC4325307
- LOC4325308
- LOC4325349
- LOC4325379
- LOC4325538
- LOC4325575 (alpha-amylase 3, chloroplastic)
- LOC4325636
- LOC4325668
- LOC4325688
- LOC4325765
- LOC4325780
- LOC4325802
- LOC4325806
- LOC4325866
- LOC4325991
- LOC4326042
- LOC4326076
- LOC4326116 (uncharacterized LOC4326116)
- LOC4326139
- LOC4326175
- LOC4326528
- LOC4326603
- LOC4326660
- LOC4326694
- LOC4326741
- LOC4326743
- LOC4326746
- LOC4326764 (stigma-specific STIG1-like protein 3)
- LOC4326828
- LOC4326846
- LOC4327043
- LOC4327091
- LOC4327205 (uncharacterized LOC4327205)
- LOC4327287
- LOC4327434
- LOC4327472
- LOC4327518
- LOC4327527
- LOC4327574
- LOC4327581
- LOC4327653 (uncharacterized LOC4327653)
- LOC4327675 (anoctamin-like protein Os01g0706700)
- LOC4327803 (uncharacterized LOC4327803)
- LOC4327906
- LOC4327936
- LOC4328012
- LOC4328384
- LOC4328495
- LOC4328548 (glycerophosphodiester phosphodiesterase GDPDL7)
- LOC4328573 (uncharacterized LOC4328573)
- LOC4328591 (uncharacterized LOC4328591)
- LOC4328901
- LOC4328966
- LOC4328967
- LOC4328971
- LOC4329024 (disease resistance protein RGA2)
- LOC4329062
- LOC4329144
- LOC4329156
- LOC4329179
- LOC4329527
- LOC4329612
- LOC4329720 (coleoptile phototropism protein 1-like)
- LOC4329975
- LOC4330141 (RING-H2 finger protein ATL74)
- LOC4330378
- LOC4330457
- LOC4330588 (fasciclin-like arabinogalactan protein 1)
- LOC4330591 (rhamnogalacturonan I rhamnosyltransferase 1)
- LOC4330621 (MADS-box transcription factor 57-like): PMID 30886113, 32676852
- LOC4330703
- LOC4330725
- LOC4330775
- LOC4330779
- LOC4330816
- LOC4330945
- LOC4330996
- LOC4331009
- LOC4331174
- LOC4331456 (uncharacterized LOC4331456)
- LOC4331577
- LOC4331597
- LOC4331642
- LOC4331665
- LOC4331705
- LOC4331709
- LOC4331721
- LOC4331778
- LOC4331784
- LOC4331941
- LOC4332004
- LOC4332095 (homocysteine S-methyltransferase 1)
- LOC4332227
- LOC4332229
- LOC4332245: PMID 32676852, 32943451, 33824350
- LOC4332254
- LOC4332258
- LOC4332276
- LOC4332331
- LOC4332373
- LOC4332461
- LOC4332631
- LOC4332646
- LOC4332697
- LOC4332763 (expansin-A6-like)
- LOC4333298
- LOC4333435
- LOC4333512
- LOC4333545
- LOC4333549 (protein kinase PINOID-like)
- LOC4333785 (protein SOSEKI 3)
- LOC4333818
- LOC4333835
- LOC4333844
- LOC4333993
- LOC4333998
- LOC4334012
- LOC4334013
- LOC4334014
- LOC4334015
- LOC4334077 (stem-specific protein TSJT1)
- LOC4334189
- LOC4334201
- LOC4334379
- LOC4334391 (glucan endo-1,3-beta-glucosidase 8)
- LOC4334397
- LOC4334447
- LOC4334514
- LOC4334643: PMID 30914497, 32676852, 32943451, 33824350
- LOC4334675
- LOC4334679
- LOC4334683
- LOC4334717
- LOC4334789
- LOC4334811
- LOC4334912
- LOC4334926 (uncharacterized LOC4334926)
- LOC4334994
- LOC4335013
- LOC4335018
- LOC4335021
- LOC4335068
- LOC4335099
- LOC4335304 (thiosulfate sulfurtransferase 16, chloroplastic)
- LOC4335334
- LOC4335392
- LOC4335551
- LOC4335651 (F-box protein At1g67340)
- LOC4335718
- LOC4335720
- LOC4335768 (uncharacterized LOC4335768)
- LOC4335877 (serine/threonine-protein kinase SAPK7-like)
- LOC4335906
- LOC4335944 (endoglucanase 11)
- LOC4335987
- LOC4336001
- LOC4336033
- LOC4336209
- LOC4336343
- LOC4336372
- LOC4336538
- LOC4336660
- LOC4336700
- LOC4336709
- LOC4336776
- LOC4336816
- LOC4336850
- LOC4336889
- LOC4336903
- LOC4336907
- LOC4337130
- LOC4337140
- LOC4337189
- LOC4337207
- LOC4337294
- LOC4337364
- LOC4337421
- LOC4337437 (phosphomannomutase-like)
- LOC4337448 (FT-interacting protein 3)
- LOC4337483
- LOC4337778
- LOC4337910
- LOC4337926 (protein NETWORKED 4A)
- LOC4337979 (leucine-rich repeat extensin-like protein 4)
- LOC4338007
- LOC4338047 (IQ domain-containing protein IQM1)
- LOC4338206
- LOC4338225
- LOC4338384 (hyphally regulated cell wall protein 3)
- LOC4338413 (transcription factor WRKY45-1-like)
- LOC4338424
- LOC4338539
- LOC4338577
- LOC4338590
- LOC4338856
- LOC4338912 (fructose-1,6-bisphosphatase, cytosolic): PMID 21895812, 32943451, 33824350
- LOC4338919
- LOC4338920
- LOC4338946
- LOC4338950
- LOC4339097
- LOC4339137
- LOC4339183
- LOC4339186
- LOC4339317
- LOC4339414
- LOC4339415 (non-classical arabinogalactan protein 31)
- LOC4339426
- LOC4339522
- LOC4339527 (non-specific lipid-transfer protein 2)
- LOC4339718
- LOC4339746
- LOC4339747
- LOC4339784
- LOC4339812
- LOC4339843
- LOC4339921
- LOC4340050
- LOC4340079
- LOC4340083
- LOC4340084
- LOC4340123 (uncharacterized LOC4340123)
- LOC4340179
- LOC4340223
- LOC4340464
- LOC4340490
- LOC4340502
- LOC4340505
- LOC4340508
- LOC4340515
- LOC4340516 ((R)-mandelonitrile beta-glucosyltransferase)
- LOC4340861
- LOC4340956
- LOC4341030
- LOC4341201
- LOC4341206 (protein trichome birefringence-like 38)
- LOC4341225
- LOC4341357 (tetraspanin-2)
- LOC4341368
- LOC4341450
- LOC4341526
- LOC4341593
- LOC4341689
- LOC4341699
- LOC4341730
- LOC4341736: PMID 21895812, 29446441, 31627334
- LOC4341792
- LOC4341934
- LOC4342013
- LOC4342086
- LOC4342114
- LOC4342115 (chitinase 1-like)
- LOC4342127
- LOC4342174
- LOC4342205
- LOC4342290
- LOC4342320
- LOC4342462
- LOC4342499
- LOC4342507
- LOC4342782 (zinc transporter 8-like)
- LOC4343010
- LOC4343027
- LOC4343051 (probable folate-biopterin transporter 9, chloroplastic)
- LOC4343084
- LOC4343201
- LOC4343246
- LOC4343248 (probable trehalose-phosphate phosphatase 10)
- LOC4343297
- LOC4343482
- LOC4343551
- LOC4343592
- LOC4343722
- LOC4343739
- LOC4343756
- LOC4343847
- LOC4343849
- LOC4343893
- LOC4343895
- LOC4343988
- LOC4344184
- LOC4344277
- LOC4344294
- LOC4344301
- LOC4344314 (uncharacterized protein At5g39570)
- LOC4344331
- LOC4344441
- LOC4344442
- LOC4344500
- LOC4344505
- LOC4344567
- LOC4344573 (uncharacterized LOC4344573)
- LOC4344637
- LOC4344999
- LOC4345021
- LOC4345178
- LOC4345275 (B3 domain-containing protein Os08g0324300-like)
- LOC4345301
- LOC4345303
- LOC4345378
- LOC4345456 (transcription factor WRKY19-like)
- LOC4345497
- LOC4345525
- LOC4345674
- LOC4345860
- LOC4346051
- LOC4346054
- LOC4346111
- LOC4346300
- LOC4346356 (protein neprosin)
- LOC4346640
- LOC4346656
- LOC4346731
- LOC4346833
- LOC4346884
- LOC4346908
- LOC4346994
- LOC4347061
- LOC4347102
- LOC4347123
- LOC4347169
- LOC4347171
- LOC4347222
- LOC4347231 (aspartic proteinase nepenthesin-1)
- LOC4347268
- LOC4347316
- LOC4347328
- LOC4347365
- LOC4347382
- LOC4347407
- LOC4347486
- LOC4347599
- LOC4347643
- LOC4347876
- LOC4347929
- LOC4348166
- LOC4348209 (uncharacterized LOC4348209)
- LOC4348230
- LOC4348360
- LOC4348390
- LOC4348440
- LOC4348461
- LOC4348591
- LOC4348777
- LOC4348782
- LOC4348808
- LOC4348811
- LOC4348855
- LOC4348866 (protein NRT1/ PTR FAMILY 5.2)
- LOC4348918
- LOC4349114
- LOC4349142
- LOC4349202
- LOC4349222 (protein SAR DEFICIENT 4)
- LOC4349224
- LOC4349229
- LOC4349235
- LOC4349269
- LOC4349301
- LOC4349345
- LOC4349372
- LOC4349427
- LOC4349493
- LOC4349517
- LOC4349531
- LOC4349727
- LOC4349769
- LOC4349948
- LOC4350063
- LOC4350207
- LOC4350315
- LOC4350584
- LOC4350587
- LOC4350655 (uncharacterized LOC4350655)
- LOC4350776 (disease resistance protein PIK6-NP-like)
- LOC4350822
- LOC4350927
- LOC4351013
- LOC4351015
- LOC4351153
- LOC4351185
- LOC4351186
- LOC4351187
- LOC4351188
- LOC4351240
- LOC4351354
- LOC4351444
- LOC4351533
- LOC4351641
- LOC4351729 (probable protein phosphatase 2C 77)
- LOC4351915
- LOC4351945 (tryptamine 5-hydroxylase-like)
- LOC4351988
- LOC4352073
- LOC4352131
- LOC4352225
- LOC4352325
- LOC4352344
- LOC4352439
- LOC4352468
- LOC4352654 (nucleobase-ascorbate transporter 3)
- LOC4352689
- LOC4352785
- LOC4352846
- LOC4352917
- LOC9266143
- LOC9266180
- LOC9266373
- LOC9266554 (uncharacterized LOC9266554)
- LOC9266886
- LOC9267450
- LOC9267681
- LOC9267700
- LOC9268043
- LOC9268587
- LOC9268790
- LOC9269485
- LOC9269493
- LOC9269553
- LOC9269649 (LOB domain-containing protein 36)
- LOC9269670
- LOC9269887
- LOC9270028
- LOC9270212
- LOC9270259
- LOC9270523
- LOC9270663
- LOC9271477
- LOC9271618
- LOC9271702
- LOC9271757 (acidic endochitinase)
- LOC9271850
- LOC9272519
- LOC9272708
- LOC_Os01g49950
- LOC_Os02g32670
- LOC_Os02g34270
- LOC_Os02g44030
- LOC_Os03g43980
- LOC_Os04g34030
- LOC_Os04g36710
- LOC_Os04g53640
- LOC_Os05g07250
- LOC_Os06g44880
- LOC_Os06g46700
- LOC_Os07g24360
- LOC_Os08g37050
- LOC_Os08g43020
- LOC_Os09g01580
- LOC_Os10g31560
- LOC_Os10g38495
- LOC_Os10g38501
- LOC_Os11g05360
- LOC_Os11g15250
- LOC_Os11g31960
- LOC_Os12g37519
- LOC_Os12g40460
- LRK3
- Os01g0112600
- Os01g0113500
- Os01g0511800
- Os01g0631800
- Os01g0644500
- Os01g0740400
- Os01g0826651
- Os01g0968200
- Os02g0108000
- Os02g0160900
- Os02g0461700
- Os02g0467300
- Os02g0524550
- Os04g0121800
- Os04g0136500
- Os04g0141200
- Os04g0352200
- Os04g0372400
- Os04g0568300
- Os05g0195101
- Os05g0395400
- Os07g0296000
- Os09g0433500
- Os09g0483400
- Os10g0207400
- Os11g0536000
- OsCCR11
- OsCLE303
- OsPIP2
- OsSTA275
- P0547F09.8-1
- P0614D08.13-1
- UNP1

Markers, experimental evidence (66):
- LOC_Os04g16450: PMID 18037610
- LOC4330226 (14 kDa proline-rich protein DC2.15): PMID 30103148
- LOC_Os04g15840: PMID 11030545
- LOC4338750 (pyruvate, phosphate dikinase 1, chloroplastic-like): PMID 32943451, 33824350
- LOC_Os02g35329: PMID 24663342
- LOC4350755 (exocyst complex component EXO70C2): PMID 33231904
- LOC_Os01g73729: PMID 33352304, 33352304
- LOC_Os02g02190: PMID 21486304
- LOC4341978 (auxin response factor 19-like): PMID 31548376
- LOC_Os01g63770: PMID 25311360, 26140668
- LOC_Os03g55290: PMID 16905871
- LOC4329861 (high-affinity nitrate transporter-activating protein 2.1): PMID 32071150
- LOC_Os04g41970: PMID 21976713
- LOC_Os10g03400: PMID 23456248
- LOC107275733 (transcription factor LRL3): PMID 30545904
- LOC_Os07g39940: PMID 30545904
- LOC9271993 (LOB domain-containing protein CRL1-like): PMID 31369175
- LOC_Os03g12290: PMID 23509111
- LOC4324303 (probable aquaporin TIP1-2): PMID 32943451, 33824350
- LOC_Os01g15340: PMID 16173467
- LOC_Os04g44060: PMID 18037610
- LOC4327217 (expansin-A8-like): PMID 24124527
- LOC_Os10g40430: PMID 7888615
- LOC_Os02g44310: PMID 7888615
- LOC_Os02g02170: PMID 21486304
- LOC_Os06g01920: PMID 21309868
- LOC_Os02g44080: PMID 18037610
- LOC4352104 (thiosulfate sulfurtransferase 18): PMID 32943451, 33824350
- LOC4346217 (sorbitol dehydrogenase): PMID 32943451, 33824350
- LOC_Os01g47690: PMID 24410953
- LOC4336052 (NAC domain-containing protein 92): PMID 31389120
- Os07g0432201: PMID 32943451, 33824350
- LOC9267088 (Bowman-Birk type bran trypsin inhibitor-like): PMID 32943451, 33824350
- LOC4338296 (uncharacterized LOC4338296): PMID 31125390
- LOC4333511 (auxin-responsive protein IAA11): PMID 29016933
- LOC_Os04g46650: PMID 20811811
- LOC_Os02g02540: PMID 16377757
- Os01g0754800: PMID 32943451, 33824350
- LOC4325312 (GTP-binding nuclear protein Ran-1-like): PMID 16361516
- LOC_Os02g38230: PMID 21486304, 26644084
- LOC_Os04g46630: PMID 33352304, 33352304
- LOC4338948 (auxin transporter-like protein 2): PMID 30399648
- LOC_Os04g39110: PMID 16905871
- Os01g0223800: PMID 31779898
- LOC4328051 (high-affinity nitrate transporter 2.1): PMID 30970675
- LOC_Os01g45990: PMID 12602892
- LOC_Os04g46940: PMID 24064929
- LOC4332108 (glutamine synthetase cytosolic isozyme 1-2-like): PMID 32024696
- LOC4348829 (2-oxoadipate dioxygenase/decarboxylase, chloroplastic/amyloplastic-like): PMID 32943451, 33824350
- LOC_Os03g18820: PMID 24834920
- LOC_Os05g47939: PMID 33352304, 33352304
- LOC_Os02g43410: PMID 19049971
- LOC_Os01g14540: PMID 33352304, 33352304
- LOC4332293 (phosphoenolpyruvate carboxykinase (ATP)): PMID 32943451, 33824350
- LOC_Os02g53680: PMID 11470540
- LOC4331637 (inorganic phosphate transporter 1-2-like): PMID 30641408
- LOC_Os10g42750: PMID 17259288
- LOC_Os01g50820: PMID 21486304
- LOC4332151 (branched-chain-amino-acid aminotransferase 5, chloroplastic): PMID 32943451, 33824350
- LOC4334069 (auxin-responsive protein IAA13-like): PMID 31548376
- LOC_Os01g12070: PMID 17056619
- LOC4326471 (salt stress-induced protein-like): PMID 32943451, 33824350
- LOC_Os03g05510: PMID 15759865, 25442012
- LOC_Os10g40720: PMID 16258250
- LOC4335427 (MADS-box transcription factor 25-like): PMID 29932274, 30303953
- LOC4331328 (silicon efflux transporter LSI2-like): PMID 30641408

Markers, scrna-seq evidence (1295):
LOC_Os06g22080.1, LOC_Os08g09240, LOC_Os02g47870.1, LOC_Os02g48560.1, LOC4333950, LOC_Os10g32680, LOC_Os08g09180.1, LOC_Os06g01350, LOC_Os09g17540, LOC_Os09g25070, LOC_Os07g01560.2, LOC_Os01g32380, LOC_Os08g38710, LOC_Os11g03420, LOC_Os02g26790.1, LOC4351032, Os11g0474100, LOC_Os01g50940, LOC_Os02g56720, LOC_Os04g44500.2, LOC_Os02g08180.1, LOC_Os07g39680, LOC_Os04g31120, LOC4343839, LOC4328132,
LOC4335075, LOC_Os02g15700, LOC_Os02g16730, LOC_Os05g37470, LOC_Os07g43890, LOC_Os04g28250.2, LOC_Os12g40180, LOC4345925, LOC_Os01g64570.1, LOC_Os01g56450.1, LOC_Os12g26290, LOC_Os05g09020, LOC4346184, LOC_Os03g21390, LOC4339966, LOC4351985, LOC_Os05g10670, LOC_Os01g03710, LOC_Os08g09080, LOC_Os04g37650, LOC_Os01g10440, LOC_Os09g29310.1, Os11g0581700, LOC4324307, LOC_Os08g10480,
LOC_Os11g01040.3, LOC_Os04g55290, LOC_Os01g48714, LOC_Os08g31850.2, LOC_Os11g37960, LOC_Os12g29950.2, LOC107275253, LOC_Os11g22296, LOC_Os07g06590.3, LOC4332357, LOC_Os10g28240, LOC_Os06g05480.1, LOC4332231, LOC_Os01g13950, LOC4330612, LOC4324554, LOC4347807, LOC4334657, EVM018052, LOC_Os04g06590, LOC_Os06g03670, LOC4347193, LOC_Os06g11650, LOC_Os01g74152.1, LOC_Os11g09180,
LOC_Os06g11450.2, LOC4325409, LOC_Os01g57050, LOC_Os01g09990, LOC_Os04g52830, LOC4324448, LOC_Os08g44460.1, LOC_Os01g52740, LOC_Os02g56310, LOC_Os07g14330, LOC4330497, LOC_Os01g62970, LOC_Os04g51510, Os03g0722200, LOC_Os05g49010, LOC_Os12g43890, LOC_Os11g01530, LOC_Os02g27030, LOC_Os11g19871, LOC_Os05g09580.1, LOC4338850, LOC9272115, LOC4339543, LOC_Os05g43120, LOC4326524,
LOC_Os01g43890.1, LOC_Os01g50480, LOC_Os01g27860, LOC_Os01g05170, LOC_Os06g14420.1, LOC_Os09g29160, LOC4332352, LOC4348526, LOC4344059, LOC_Os03g61100, LOC_Os10g14180.1, LOC_Os05g50710.3, LOC_Os03g49310, LOC9266365, LOC_Os09g24924, LOC_Os01g58890, LOC4330389, LOC_Os04g27060, LOC4341935, LOC_Os03g52380, LOC4337587, LOC_Os01g56180.2, Os01g0906450, LOC_Os12g44220, LOC_Os03g26791.1,
LOC_Os01g19940, LOC_Os08g40590, LOC_Os06g09920, LOC4351401, LOC_Os11g31540, LOC_Os06g37750, LOC_Os01g03950, LOC_Os01g72170, LOC_Os11g13820, LOC_Os04g29880, LOC_Os02g03280, LOC_Os09g17740, LOC4346446, LOC_Os04g41500, LOC_Os04g53606, LOC_Os10g34920.2, LOC_Os04g35226, LOC9270036, LOC_Os04g54370, LOC_Os07g34710, LOC_Os02g56750, LOC_Os07g06850, LOC_Os09g25760.1, LOC4339653, LOC_Os10g38340,
LOC_Os03g01960.3, Os09g0344650, Os12g0236225, LOC4336197, Os06g0294950, LOC_Os10g37670, LOC_Os05g45450.1, LOC_Os04g37710.1, Os03g0118450, LOC_Os01g62230, LOC_Os12g36830.1, LOC_Os01g62200, LOC_Os03g47059, LOC_Os01g23580, LOC_Os06g06790.2, LOC_Os10g05660, LOC4327364, LOC_Os01g37810.1, LOC_Os03g62200, LOC_Os01g39860, LOC_Os02g52290.1, LOC_Os02g30470.1, LOC_Os02g54980, LOC_Os01g72460, LOC_Os06g11700,
LOC_Os06g04070.1, LOC_Os11g42290, LOC_Os02g54370, LOC_Os01g62230.1, LOC_Os01g56080.1, LOC_Os05g45410, LOC_Os01g56240.1, LOC4352897, Os10g0550800, LOC4335067, LOC_Os01g62840, LOC107278127, LOC_Os05g35740, LOC_Os01g27210, LOC_Os09g32960, LOC_Os12g39400.2, LOC_Os06g38210, LOC_Os01g62290.1, LOC_Os04g33520, LOC_Os06g04620, LOC_Os06g07200, LOC_Os04g59150.1, LOC_Os07g01910.1, LOC4339524, LOC_Os09g24540.2,
LOC4331694, Os05g0196400, LOC_Os06g14406, LOC_Os02g06640, Os09g0272600, LOC_Os09g32489, LOC_Os06g51190, LOC_Os02g13330.1, LOC_Os01g71860.2, LOC9267355, LOC_Os01g49360, LOC_Os03g50040, LOC_Os01g62430.1, LOC_Os03g38590, LOC4332112, Os03g0163000, LOC4351197, LOC_Os07g30160, LOC_Os01g27240.1, LOC_Os01g58220.2, LOC_Os03g57690.1, LOC_Os01g67010.1, LOC9268091, LOC4341462, LOC_Os09g17152.1
